# regulation of MAPK cascade

Organism: Arabidopsis thaliana
Source: Gene Ontology annotations
Aspect: biological process
Evidence codes: IBA biological aspect of ancestor

Any process that modulates the frequency, rate or extent of signal transduction mediated by the MAP kinase (MAPK) cascade.

Genes annotated directly (2):
- MKP1 (mitogen-activated protein kinase phosphatase 1): involved in, IBA
- SIK1 (Protein kinase superfamily protein): involved in, IBA

Further genes annotated to more specific terms (3):
- MKP2 (MAPK phosphatase 2)
- AT5G18610 (Protein kinase superfamily protein)
- DSPTP1 (dual specificity protein phosphatase 1)

Identifier: GO:0043408
Synonyms: regulation of MAP kinase cascade; regulation of MAP kinase kinase kinase cascade; regulation of MAPKKK cascade; regulation of mitogen activated protein kinase cascade; regulation of mitogen activated protein kinase kinase kinase cascade; regulation of mitogen-activated protein kinase cascade
Parent terms: is a regulation of intracellular signal transduction
Regulates: regulates MAPK cascade
Child terms with annotated genes: negative regulation of MAPK cascade (2); positive regulation of MAPK cascade (1)
